Organism: Mus musculus
Source: Alliance of Genome Resources disease annotations
Evidence codes: IEA electronic annotation; TAS traceable author statement

Associated genes (1):
- Col13a1 (collagen, type XIII, alpha 1): implicated, TAS (Col13a1<tm3.1Pih>) PMID:28369367 | implicated via orthology, IEA based on COL13A1 (Hsa)

Disease: congenital myasthenic syndrome 19
A congenital myasthenic syndrome characterized by autosomal recessive inheritance of defects in the neuromuscular junction resulting in generalized muscle weakness, exercise intolerance, and respiratory insufficiency that has material basis in homozygous mutation in the COL13A1 gene on chromosome 10q22.
Identifier: DOID:0110673
Synonyms: CMS19; COL13A1-RELATED CONDITION
Parent terms: is a autosomal recessive disease; is a congenital myasthenic syndrome
